Gene set: ATG8
Species: Saccharomyces cerevisiae
Database: YeastEnrichr library PPI Hubs BioGRID 2018
Set type: interaction partners of the named gene

Genes (112):
- ATG40 (Atg40p)
- TBC1D5
- SFT2 (Sft2p)
- CDC48 (AAA family ATPase CDC48)
- ATG7 (Atg7p)
- SAC6 (fimbrin)
- NAB2 (mRNA-binding protein NAB2)
- YCK1 (serine/threonine protein kinase YCK1)
- SEC4 (Rab family GTPase SEC4)
- OPTN
- VTH1 (signal sequence-binding protein)
- FKS1 (1,3-beta-D-glucan synthase)
- EMP47 (Emp47p)
- BET1 (Bet1p)
- PIL1 (lipid-binding protein PIL1)
- SEC22 (SNAP receptor SEC22)
- DNF1 (aminophospholipid-translocating P4-type ATPase DNF1)
- PEP8 (retromer subunit PEP8)
- CUE5 (ubiquitin-binding protein CUE5)
- TBC1D2B
- VPS1 (dynamin-like GTPase VPS1)
- WDR62
- GOS1 (Gos1p)
- NEO1 (aminophospholipid-translocating P4-type ATPase NEO1)
- APIP
- NYV1 (Nyv1p)
- YOP1 (Yop1p)
- APE1 (metalloaminopeptidase APE1)
- TBC1D9B
- ERV25 (Erv25p)
- PHO85 (cyclin-dependent serine/threonine-protein kinase PHO85)
- ATP14 (F1F0 ATP synthase subunit h)
- ATG5 (Atg5p)
- SVP26 (Svp26p)
- CDC11 (septin CDC11)
- VAM3 (SNAP receptor VAM3)
- ATG39 (Atg39p)
- MPT5 (Mpt5p)
- EMP24 (Emp24p)
- APM3 (Apm3p)
- AKR2 (putative palmitoyltransferase AKR2)
- MLX
- RHO1 (Rho family GTPase RHO1)
- BNIP3L
- PEP12 (SNAP receptor PEP12)
- UFE1 (Ufe1p)
- ELO2 (fatty acid elongase ELO2)
- BNIP3
- CCZ1 (Ccz1p)
- ERP1 (Erp1p)
- CMK1 (calmodulin-dependent protein kinase CMK1)
- VPS13 (membrane morphogenesis protein VPS13)
- ERV46 (retrograde cargo receptor ERV46)
- SEC26 (coatomer subunit beta)
- YPT7 (Rab family GTPase YPT7)
- FTH1 (Fth1p)
- FAS1 (tetrafunctional fatty acid synthase subunit FAS1)
- SAR1 (Arf family GTPase SAR1)
- SHP1 (protein phosphatase regulator SHP1)
- NBR1
- FAS2 (trifunctional fatty acid synthase subunit FAS2)
- SEC16 (COPII coat assembly protein SEC16)
- YIP3 (Yip3p)
- SEC17 (alpha-soluble NSF attachment protein SEC17)
- TOLLIP
- VTI1 (v-SNARE protein VTI1)
- SUR7 (Sur7p)
- SHS1 (septin SHS1)
- SED5 (t-SNARE syntaxin)
- YCK3 (casein kinase YCK3)
- SEC21 (coatomer subunit gamma)
- ATG1 (serine/threonine protein kinase ATG1)
- ATG4 (cysteine protease ATG4)
- DHH1 (DExD/H-box ATP-dependent RNA helicase DHH1)
- TLG2 (t-SNARE syntaxin TLG2)
- STV1 (H(+)-transporting V0 sector ATPase subunit a)
- ATG3 (Atg3p)
- GVP36 (Gvp36p)
- DNF2 (aminophospholipid-translocating P4-type ATPase DNF2)
- SSO1 (syntaxin)
- CRC1 (carnitine:acyl carnitine antiporter)
- CCR4 (CCR4-NOT core exoribonuclease subunit CCR4)
- DID2 (Did2p)
- ATG32 (mitophagy protein ATG32)
- SNF7 (ESCRT-III subunit protein SNF7)
- ATG4B
- MPS1 (serine/threonine/tyrosine protein kinase MPS1)
- VPS21 (Rab family GTPase VPS21)
- VPH1 (H(+)-transporting V0 sector ATPase subunit a)
- PMR1 (Ca(2+)/Mn(2+)-transporting P-type ATPase PMR1)
- ATG9 (autophagy protein ATG9)
- ATG34 (Atg34p)
- KSP1 (putative serine/threonine protein kinase KSP1)
- SFT1 (Sft1p)
- SEC23 (GTPase-activating protein SEC23)
- ATG21 (Atg21p)
- SQSTM1
- YPT1 (Rab family GTPase YPT1)
- AKR1 (palmitoyltransferase AKR1)
- ATG36 (Atg36p)
- SEC63 (protein-transporting protein SEC63)
- COY1 (CCAAT displacement transcription factor COY1)
- RSP5 (NEDD4 family E3 ubiquitin-protein ligase)
- CDC10 (septin CDC10)
- ATG19 (Atg19p)
- SSP120 (nucleobindin SSP120)
- TVP38 (Tvp38p)
- YPT31 (Rab family GTPase YPT31)
- VPS17 (retromer subunit VPS17)
- DRS2 (aminophospholipid-translocating P4-type ATPase DRS2)
- HMG2 (hydroxymethylglutaryl-CoA reductase (NADPH) HMG2)
- ATG12 (Atg12p)
